# epithelial tube formation

Organism: Rattus norvegicus
Source: Gene Ontology annotations
Aspect: biological process
Evidence codes: ISO sequence orthology; ISS sequence or structural similarity

The developmental process pertaining to the initial formation of an epithelial tube.

Genes annotated directly (1):
- Podxl (podocalyxin-like): involved in, ISS; ISO

Further genes annotated to more specific terms (161):
Cited2, Tmed2, Ovol2, Hectd1, Irx1, Ehf, Lias, Med12, Ski, Folr1, Mthfd1, Cfl1, Osr1, Cdk20, Tead2, Zic2, Irx3, Dlc1, Abl2, Tctn1, Nup50, Shank3, Shroom3, Vangl2, Zeb2,
Spint1, Bmp4, Fgf3, Mir216b, Coq7, St14, Casp3, Mthfr, Rab23, Celsr1, Tgfb2, Hnf1b, Mks1, Tcap, Prkacb, Vasp, Spint2, Rps7, Brd2, Kdm6a, Tulp3, Kif20b, Tsc2, Shh, Mir217,
Ift52, Ift122, Ift57, Enah, Trim71, Glmn, Lrp2, Lrp6, Gata3, Ipmk, Pfn1, Rala, Tsc1, Zic5, Twist1, Hand1, Rock2, Stil, Lhx2, Spry1, Rara, Alx1, Gdf7, Wnt9b, Sox9,
Traf6, Hif1a, Ctnnb1, Wnt4, Irx2, Cc2d2a, Grhl2, Dvl2, Plxnb2, Cobl, Bcl10, Nckap1, Prickle1, Nos3, Fgf10, Opa1, Mir216a, Bmp5, Hesx1, Kat2a, Six1, Rgma, Fzd6, Tbxt, Stk3,
Arid1a, Abl1, Tgfb1, Sfrp2, Deaf1, Casp8, Cecr2, Wnt6, Sufu, Hs2st1, Fgf8, Lmo4, Bbs4, Adm, Phactr4, Pax2, Prkaca, Fgfr2, Sall4, Bmp7, Specc1l, Grem1, Apaf1, Pax8, Wnt5a,
Mib1, Tfap2a, Sox8, Nog, Nodal, Sall1, Scrib, Map3k7, Rarg, Sdc4, Luzp1, Gdnf, Ift38, Ptk7, Hes5, Setd2, Kdm2b, Brpf1, Grhl3, Gatad2a, Mthfd1-ps1, Ret, Kdm2a, Mthfd1l, Ift172,
Fzd3, Sema4c, Stk4, Cthrc1, Pax3, Arhgap35, Sfrp1, Wdr83, Tgif1, Fuz, Ptch1

Identifier: GO:0072175
Parent terms: is a tube formation; part of epithelial tube morphogenesis
Child terms with annotated genes: embryonic epithelial tube formation (152); otic vesicle formation (7); metanephric tubule formation (6); nephric duct formation (8); endothelial tube formation (3)
